# increased cellular homocysteine level

Organism: Schizosaccharomyces pombe
Source: PomBase single-locus phenotype annotations

A cell phenotype observed in the vegetative growth phase of the life cycle in which the amount of homocysteine measured in a cell is higher than normal.

Genes whose perturbation gives this phenotype (1):
- met26 (homocysteine methyltransferase Met26): met26delta (deletion, Substance quantification) PMID:16436428

Identifier: FYPO:0003457
Synonyms: increased cellular homocysteine level during vegetative growth
Parent terms: is a increased level of substance in cell during vegetative growth
